Organism: Homo sapiens
Source: miEAA, GO Annotations mature

microRNAs (2):
hsa-miR-31-5p, hsa-miR-485-5p

microRNA set: mRNA CDS binding (GO:1990715)
